Organism: Homo sapiens
Source: Enrichr library lncHUB lncRNA Co-Expression
Set type: genes whose expression correlates most with the named gene across public RNA-seq samples
Resource: https://amp.pharm.mssm.edu/lnchub/

Genes (100):
- TRIQK (triple QxxK/R motif containing)
- ZNF26 (zinc finger protein 26)
- PNISR (PNN interacting serine and arginine rich protein)
- LRRC37B (leucine rich repeat containing 37B)
- HAUS3 (HAUS augmin like complex subunit 3)
- NEMF (nuclear export mediator factor)
- PHF20L1 (PHD finger protein 20 like 1)
- UBE2W (ubiquitin conjugating enzyme E2 W)
- ZNF708 (zinc finger protein 708)
- ZNF66 (zinc finger protein 66)
- N4BP2L2 (NEDD4 binding protein 2 like 2)
- SCAI (suppressor of cancer cell invasion)
- SRSF11 (serine and arginine rich splicing factor 11)
- ANKAR (ankyrin and armadillo repeat containing)
- INTS8 (integrator complex subunit 8)
- AZIN1 (antizyme inhibitor 1)
- ZRANB2 (zinc finger RANBP2-type containing 2)
- ORMDL1 (ORMDL sphingolipid biosynthesis regulator 1)
- ADAT2 (adenosine deaminase tRNA specific 2)
- CSPP1 (centrosome and spindle pole associated protein 1)
- SREK1 (splicing regulatory glutamic acid and lysine rich protein 1)
- E2F5 (E2F transcription factor 5)
- NDUFAF6 (NADH:ubiquinone oxidoreductase complex assembly factor 6)
- NKTR (natural killer cell triggering receptor)
- VCPIP1 (valosin containing protein interacting protein 1)
- SPDYE1 (speedy/RINGO cell cycle regulator family member E1)
- RC3H1 (ring finger and CCCH-type domains 1)
- INO80D (INO80 complex subunit D)
- EIF3E (eukaryotic translation initiation factor 3 subunit E)
- CCDC66 (coiled-coil domain containing 66)
- RPL30 (ribosomal protein L30)
- ZNF782 (zinc finger protein 782)
- EBLN2 (endogenous Bornavirus like nucleoprotein 2)
- C6orf163 (chromosome 6 open reading frame 163)
- ZNF852 (zinc finger protein 852)
- NAA16 (N-alpha-acetyltransferase 16, NatA auxiliary subunit)
- ATXN3 (ataxin 3)
- TRMT13 (tRNA methyltransferase 13)
- POLR2K (RNA polymerase II, I and III subunit K)
- ZNF706 (zinc finger protein 706)
- PHOSPHO2 (phosphatase, orphan 2)
- ZNF345 (zinc finger protein 345)
- SPDYE9 (speedy/RINGO cell cycle regulator family member E9)
- ZNF7 (zinc finger protein 7)
- ZNF169 (zinc finger protein 169)
- LUC7L3 (LUC7 like 3 pre-mRNA splicing factor)
- ARL17B (ARF like GTPase 17B)
- RBM12B (RNA binding motif protein 12B)
- PMS1 (PMS1 homolog 1, mismatch repair system component)
- RBM26 (RNA binding motif protein 26)
- SRSF6 (serine and arginine rich splicing factor 6)
- FAM76B (family with sequence similarity 76 member B)
- PAN3 (poly(A) specific ribonuclease subunit PAN3)
- MTHFD2L (methylenetetrahydrofolate dehydrogenase (NADP+ dependent) 2 like)
- ABHD18 (abhydrolase domain containing 18)
- ZNF251 (zinc finger protein 251)
- NFE2 (nuclear factor, erythroid 2)
- DPY19L4 (dpy-19 like 4)
- NPIPB8 (nuclear pore complex interacting protein family member B8)
- NPIPB2 (nuclear pore complex interacting protein family member B2)
- MCMDC2 (minichromosome maintenance domain containing 2)
- TMEM68 (transmembrane protein 68)
- PCMTD1 (protein-L-isoaspartate (D-aspartate) O-methyltransferase domain containing 1)
- TRNT1 (tRNA nucleotidyl transferase 1)
- LIPT1 (lipoyltransferase 1)
- CARF (calcium responsive transcription factor)
- RBIS (ribosomal biogenesis factor)
- POLG2 (DNA polymerase gamma 2, accessory subunit)
- NPIPB6 (nuclear pore complex interacting protein family member B6)
- EEF1AKMT2 (EEF1A lysine methyltransferase 2)
- NPIPB5 (nuclear pore complex interacting protein family member B5)
- ZNF506 (zinc finger protein 506)
- RBM39 (RNA binding motif protein 39)
- TYW5 (tRNA-yW synthesizing protein 5)
- PAXBP1 (PAX3 and PAX7 binding protein 1)
- METTL3 (methyltransferase 3, N6-adenosine-methyltransferase complex catalytic subunit)
- ZBTB10 (zinc finger and BTB domain containing 10)
- LRRC37A (leucine rich repeat containing 37A)
- DUSP28 (dual specificity phosphatase 28)
- OGT (O-linked N-acetylglucosamine (GlcNAc) transferase)
- ZNF141 (zinc finger protein 141)
- UBR5 (ubiquitin protein ligase E3 component n-recognin 5)
- NHLRC2 (NHL repeat containing 2)
- CLHC1 (clathrin heavy chain linker domain containing 1)
- EBAG9 (estrogen receptor binding site associated antigen 9)
- ZMYM6 (zinc finger MYM-type containing 6)
- LRRC37A2 (leucine rich repeat containing 37 member A2)
- SPDYE5 (speedy/RINGO cell cycle regulator family member E5)
- UTP23 (UTP23 small subunit processome component)
- ZNF891 (zinc finger protein 891)
- NPIPB9 (nuclear pore complex interacting protein family member B9)
- TARBP1 (tRNA guanosine 2 -O-methyltransferase TARBP1)
- MDM4 (MDM4 regulator of p53)
- PHIP (PHIP subunit of CUL4-Ring ligase complex)
- ARL17A (ARF like GTPase 17A)
- ZNF493 (zinc finger protein 493)
- ZFAND1 (zinc finger AN1-type containing 1)
- OTUD6B (OTU deubiquitinase 6B)
- ZBTB26 (zinc finger and BTB domain containing 26)
- ZNF233 (zinc finger protein 233)

Set: UBR5-AS1
